Gene list: PMC8275599-41598 2021 93715 MOESM4 ESM.xlsx-ACC DDR-DDR DDR1
Species: Homo sapiens
Database: Enrichr library Rummagene kinases
Study: PMC8275599
Set type: gene sets mined from supplementary tables of open-access papers
Resource: https://rummagene.com/

Genes (232):
UBE2N, ERCC4, RECQL4, RAD54L, SMC5, SMUG1, BARD1, ATM, TDP1, GEN1, LIG3, H2AX, CHEK1, POLH, PNKP, RAD51D, NSMCE1, ERCC5, CLK2, DDB1, RMI1, HELQ, BRCC3, POLK, PRPF19,
MUTYH, UBE2T, MAD2L2, FANCI, BRCA1, FANCM, POLB, XAB2, MSH3, SMARCAD1, UBE2V2, SMARCC1, POLM, PMS2, DMC1, RNF8, GTF2H4, SMARCA4, PCNA, ERCC3, CHEK2, SLX4, TOPBP1, FAAP24, PPP4R4,
PARG, POLE4, FANCF, POLE2, ELOB, MGMT, RPA1, TCEA1, UBE2A, GTF2H2C, RAD54B, RAD50, WRN, ATR, RECQL5, XPA, MLH1, MPG, PPP4C, BLM, PMS1, BABAM1, LIG4, NHEJ1, FANCL,
GADD45A, FEN1, RAD51C, DNTT, UBE2B, GADD45G, MLH3, NEIL1, ATRX, BRCA2, FANCD2, TP53, RPA3, WEE1, RIF1, XRCC3, ERCC1, XRCC4, CDC25B, SETMAR, POLA1, ELOA, CDC25A, RECQL, EID3,
MSH2, FANCB, FANCG, APTX, TP53BP1, RAD51B, ERCC2, RMI2, HERC2, SLX1B, USP1, RAD23A, SPRTN, CENPS-CORT, RAD1, SWSAP1, RFC3, POLD1, HES1, UBE2NL, PAXIP1, WDR48, PRKDC, RFC2, KAT5,
PLK3, CDC25C, DCLRE1B, CDC5L, NSMCE2, XRCC2, TREX1, GTF2H2C_2, RAD17, PALB2, RFC1, MORF4L1, TDG, MSH6, CDK7, BABAM2, FANCC, FANCE, NFATC2IP, POLD3, RNF168, CENPS, SHPRH, CUL4A, EME2,
GTF2H3, POLE, ERCC6, XRCC6, RAD51, PARP1, RRM2B, GTF2H1, RPA2, SLX1A, NBN, SMC6, MMS19, RAD18, NTHL1, UNG, EME1, CHAF1A, POLD4, RBX1, ZSWIM7, HMGB1, POLI, DCLRE1C, SEM1,
APLF, INO80, RFC5, HUS1, DDB2, MRE11, RAD23B, GTF2H5, DNA2, TELO2, XRCC5, RBBP8, REV1, POLL, RNMT, HLTF, RRM2, DCLRE1A, NSMCE4A, UVSSA, TOP3A, FAN1, RNF4, ABRAXAS1, EXO1,
PARP2, APEX1, POLQ, ERCC8, RAD9A, ATRIP, LIG1, UIMC1, CCNH, XRCC1, POLD2, BRIP1, GTF2H2, REV3L, PPP4R2, RTEL1, RAD52, RFC4, POLN, MUS81, POLE3, FANCA, RAD9B, MDC1, NSMCE3,
OGG1, ELOC, MNAT1, FAAP20, XPC, CETN2, FAAP100
